# salivary gland carcinoma

Organism: Drosophila melanogaster
Source: Alliance of Genome Resources disease annotations
Evidence codes: IEA electronic annotation

A salivary gland cancer that has material basis in epithelial cells.

Associated genes (1):
- Pvr (PDGF- and VEGF-receptor related): marker via orthology, IEA based on KDR (Hsa)

Further genes annotated to more specific terms (1):
Uch

Identifier: DOID:0050904
Parent terms: is a carcinoma; is a salivary gland cancer
Child terms with annotated genes: salivary gland adenoid cystic carcinoma (1)
